GO term: detection of hypoxia
Species: Arabidopsis thaliana
Database: Gene Ontology annotations
Description: The series of events in which a stimulus indicating lowered oxygen tension is received by a cell and converted into a molecular signal. Hypoxia, defined as a decline in O2 levels below normoxic levels of 20.8 - 20.95%, results in metabolic adaptation at both the cellular and organismal level.
Identifier: GO:0070483
Synonyms: detection of reduced oxygen levels
Parent terms: is a response to hypoxia; is a detection of oxygen
Aspect: biological process
Evidence codes: IDA direct assay; IEA electronic annotation; IEP expression pattern; IMP mutant phenotype

Genes annotated directly (6):
- AT1G18490 (2-aminoethanethiol dioxygenase, putative (DUF1637)): involved in, IDA PMID:29848548; IEA
- AT2G42670 (2-aminoethanethiol dioxygenase, putative (DUF1637)): involved in, IDA PMID:29848548; IEA
- AT3G58670 (2-aminoethanethiol dioxygenase, putative (DUF1637)): involved in, IDA PMID:29848548; IEA
- AT5G15120 (2-aminoethanethiol dioxygenase, putative (DUF1637)): acts upstream of or within, IMP PMID:24599061 | involved in, IEA
- AT5G39890 (2-aminoethanethiol dioxygenase, putative (DUF1637)): acts upstream of or within, IMP PMID:24599061 | involved in, IEA
- RAP2.12 (uncharacterized protein): acts upstream of or within, IEP PMID:22020282
